Kinase: CHEK2 (checkpoint kinase 2)
Species: Homo sapiens
Database: KEA3, PhosD.All library
Content: substrates predicted by PhosD

Predicted substrates (880):
AATF, ABL1, ACIN1, ACVR1B, ADAR, ADNP2, AHI1, AHR, AIM2, AIRE, AJUBA, AKT1, ALX4, ALYREF, AMFR, ANAPC2, ANAPC5, ANK2, ANKRD10, ANKRD13A, ANKRD2, ANKRD26, ANKRD28, ANKRD40, ANKRD44,
ANKRD46, APLF, APTX, ARIH2, ARNT, ASAP1, ASAP2, ASB3, ASB6, ATAD2, ATM, ATR, AURKA, AURKB, AURKC, AXL, BAHD1, BAIAP2L1, BARD1, BAZ1A, BAZ2B, BBX, BCAR1, BDNF, BDP1,
BIN1, BIRC2, BIRC3, BLM, BMI1, BMX, BRAP, BRCA1, BRD2, BRD3, BRD4, BRD7, BRD8, BRF1, BRIP1, BRPF3, BSPRY, BTAF1, BTK, CABLES1, CABLES2, CAMK1D, CASD1, CASK, CASP8AP2,
CCDC124, CCNA1, CCNA2, CCNB1, CCNC, CCND1, CCND2, CCND3, CCNE1, CCNG1, CCNH, CCNJ, CCNK, CCNT1, CCNT2, CCNY, CDC16, CDC23, CDC25A, CDC27, CDC6, CDK1, CDK11B, CDK12, CDK14,
CDK16, CDK2, CDK3, CDK4, CDK5, CDK6, CDK7, CDK8, CDK9, CDKN2A, CDKN2C, CDKN2D, CELF1, CELF2, CHD1, CHD1L, CHD3, CHD4, CHD6, CHD7, CHD8, CHEK1, CHEK2, CHFR, CHUK,
CILK1, CIRBP, CIT, CLK3, CNOT4, COP1, COPE, COPS2, COPS3, COPS4, CREBBP, CRK, CRKL, CRTAP, CSDE1, CSK, CSNK1A1, CSNK1D, CSNK1E, CSNK1G2, CSNK1G3, CSNK2A1, CSNK2A2, CSNK2A3, CSTF2,
CSTF3, CTDP1, CTTN, CUL1, CUL2, CUL3, CUL4A, CUL4B, CUL5, CUL7, CUL9, CUX1, CXXC1, DAPK1, DAPK3, DAZAP1, DBF4, DBNL, DCBLD2, DCUN1D1, DDR2, DDX17, DDX18, DDX24, DDX39B,
DDX3X, DDX3Y, DDX46, DDX5, DEPDC1, DGKI, DGKZ, DHX30, DHX33, DHX58, DHX9, DICER1, DLG3, DLG4, DMTF1, DNAJC3, DNAJC7, DNMT1, DNMT3A, DNMT3B, DROSHA, DTX3L, DUSP15, DUSP5, DUSP7,
DUSP8, DVL2, DYRK1A, DYRK1B, DZANK1, E2F1, E2F2, E2F3, E2F4, E2F5, ECT2, EEF2K, EGFR, EHMT1, EHMT2, EIF1AD, EIF1AX, EIF2AK2, EIF2S1, EIF3B, EIF3K, EIF4A2, EIF4A3, EIF4B, EIF5A,
EIF5A2, ELAVL1, ELF1, ELF2, ELF4, ELK1, ELK4, EP300, EP400, EPAS1, EPHA2, EPHA3, EPHA4, EPHB4, ERBB4, ERCC3, ERCC6, ERG, ETS1, ETS2, ETV5, ETV6, EWSR1, EZH2, FAF2,
FANCG, FANCM, FARSA, FBXO27, FBXO44, FBXO6, FCHSD2, FEM1A, FEM1C, FES, FGD1, FGR, FHL2, FKBP8, FLI1, FNBP1, FOXA1, FOXC1, FOXJ2, FOXJ3, FOXL2, FOXN2, FOXN3, FOXO1, FOXO3,
FOXP1, FRK, FURIN, FYN, G3BP1, G3BP2, GATA1, GATA2, GATA3, GATAD2A, GIT1, GPS1, GRB2, GSK3B, GTF2E1, GTF3C3, H1-2, HBP1, HDAC6, HECTD3, HERC2, HES1, HHEX, HIF1A, HIF3A,
HIPK1, HIPK2, HIPK3, HLTF, HMG20A, HMGB1, HMGB2, HNRNPA0, HNRNPA1, HNRNPA2B1, HNRNPA3, HNRNPAB, HNRNPC, HNRNPCL1, HNRNPD, HNRNPDL, HNRNPF, HNRNPH1, HNRNPH2, HNRNPL, HNRNPLL, HNRNPM, HNRNPR, HOXA3, HOXA5,
HOXC11, HOXC4, HSF1, HUWE1, IFI16, IFIT5, IFT25, IGF1R, IGF2BP1, IGF2BP2, IGF2BP3, IKBKB, IKBKE, ILF3, ILRUN, ING1, ING2, ING3, ING4, ING5, IRF1, IRF2BPL, IRF3, IRF7, IRF9,
IRX1, JADE1, JADE3, JAK1, JAK2, KAT2A, KAT2B, KAT6A, KDM1A, KDM2A, KDM4A, KDM5A, KDM5B, KIF1B, KMT2A, KMT2C, KMT2E, LARP1, LARP1B, LARP4, LARP4B, LASP1, LATS1, LATS2, LEF1,
LIG3, LIMCH1, LIMD1, LIMK1, LIN28A, LMO4, LONRF1, LPP, LRPPRC, LRRK2, LRSAM1, LYN, MAP2K1, MAP2K7, MAP3K1, MAP3K12, MAP3K20, MAP3K3, MAP3K5, MAP3K7, MAP4K1, MAP4K5, MAPK1, MAPK10, MAPK11,
MAPK14, MAPK3, MAPK6, MAPK7, MAPK8, MAPK9, MAPKAPK2, MAPKAPK5, MARCHF2, MARCHF6, MARF1, MATK, MCM2, MCM3AP, MCM4, MCM5, MCM6, MCM7, MCPH1, MCRS1, MDC1, MDM4, MEOX1, METAP2, MEX3C,
MEX3D, MGA, MGRN1, MIB1, MID1, MIDEAS, MIER1, MIS18BP1, MITF, MKLN1, MKNK2, MKRN1, MKRN3, MLLT10, MLLT6, MLX, MLXIP, MLXIPL, MNAT1, MNDA, MNT, MRPS5, MSL2, MSX1, MTA1,
MTA2, MTA3, MTF2, MTHFSD, MTMR4, MTOR, MTPN, MUL1, MXD1, MXD4, MYB, MYBL2, MYC, MYOD1, MYRF, NAA25, NABP1, NABP2, NAPB, NAPG, NASP, NBN, NCCRP1, NCK1, NCOA1,
NCOA2, NCOA3, NCOR1, NCOR2, NEBL, NEDD9, NEURL1, NFATC1, NFKB1, NFKBIA, NFKBIB, NKRF, NLK, NMI, NONO, NOTCH1, NOTCH4, NPLOC4, NPRL3, NSD2, NTRK2, NUAK1, NUAK2, NUB1, NUCLEOLIN,
OBI1, OSTF1, OTUB1, OTUD5, OTUD6B, OTUD7A, OXSR1, P3H1, P4HA1, PA2G4, PABPC1, PABPC4, PABPN1, PAK1, PAK2, PALS2, PAN3, PARP1, PAX2, PAX3, PAX5, PAX6, PAX8, PAXIP1, PBK,
PBX1, PBX2, PCGF2, PCGF6, PCSK7, PDGFRB, PDLIM7, PEX5, PHF1, PHF12, PHF20, PHF21A, PHF8, PHKG2, PIAS3, PIAS4, PIK3C3, PIK3R1, PIM1, PITHD1, PJA2, PKN2, PLCG1, PLEKHF2, PLK1,
PLK3, PML, PNKP, POGK, POLL, POLR2D, POLR2G, POLR2H, POLR2L, POLR3F, POU2F1, POU3F2, POU3F3, POU5F1, PPARGC1A, PPP1R12A, PPP1R13L, PRAM1, PRKAA1, PRKCA, PRKCB, PRKCD, PRKCE, PRKCH, PRKCI,
PRKCZ, PRKD1, PRKDC, PRKRA, PRMT2, PRRX1, PRRX2, PSMD10, PSMD11, PSMD3, PSMD6, PTBP1, PTBP2, PTBP3, PTK2, RAD18, RAD23A, RAD23B, RAF1, RALYL, RANBP2, RAVER1, RB1, RBFOX2, RBL1,
RBL2, RBM14, RBM15, RBM17, RBM25, RBM33, RBM47, RBM4B, RBMX2, RBPJ, RBPMS, RBPMS2, RBX1, RCHY1, RCOR3, RECQL5, RELA, RERE, REV1, RFC1, RFFL, RFWD3, RING1, RIOK1, RIOK3,
RNF111, RNF115, RNF125, RNF128, RNF138, RNF139, RNF141, RNF144A, RNF144B, RNF146, RNF149, RNF2, RNF20, RNF212, RNF34, RNF39, RNF40, RNF41, RNF7, RNF8, RNGTT, RNPS1, ROCK1, ROCK2, RPA1,
RPA2, RPA3, RPAP3, RPH3AL, RPL23A, RPL8, RPS11, RPS2, RPS24, RPS6KA1, RPS6KB1, RSPRY1, RUNX1, RUNX2, RUNX3, RYBP, RYK, SAFB, SAFB2, SATB1, SATB2, SCAF4, SCYL1, SF3B6, SFPQ,
SGK1, SH3D19, SH3GL1, SH3GLB1, SH3KBP1, SH3PXD2A, SHOX2, SIK1, SIX3, SKI, SKIL, SMAD1, SMAD2, SMAD3, SMAD4, SMAD5, SMAD6, SMAD7, SMARCA2, SMARCA4, SMARCAD1, SMARCC1, SMARCC2, SMARCD1, SMARCD2,
SMG1, SMG7, SMYD2, SNRNP200, SNRNP70, SOX10, SOX2, SOX30, SOX4, SOX5, SP100, SPI1, SPIB, SQSTM1, SRBD1, SRC, SREBF1, SREBF2, SREK1, SRGAP1, SRPK1, SRSF1, SRSF2, SRSF3, SRSF6,
SRSF8, SRSF9, SSB, SSRP1, ST13, STAT1, STAT2, STAT3, STAT4, STAT5A, STAT6, STAU1, STAU2, STK11, STK16, STK24, STK26, STK35, STK38, STK4, STRADB, STRBP, STUB1, SUPT6H, SUPV3L1,
SYK, SYVN1, TAB2, TAF1, TAL1, TARBP2, TARDBP, TBX2, TBX3, TCF12, TCF3, TCF4, TCF7L2, TEC, TERF1, TERF2IP, TES, TFAM, TFAP4, TFDP1, TFDP2, TFE3, TGFB1I1, TGFBR1, TGFBR2,
TGIF1, TGIF2, TIFA, TJP1, TLK1, TLK2, TMEM63B, TMTC4, TNFAIP3, TNK2, TOLLIP, TOPBP1, TOPORS, TOX4, TP53, TP53BP1, TP53BP2, TP53RK, TP63, TP73, TRA2A, TRAF2, TRAF5, TRAF6, TRERF1,
TRIB1, TRIB3, TRIM16, TRIM2, TRIM24, TRIM27, TRIM28, TRIM29, TRIM33, TRIM37, TRIM38, TRIM39, TRIM45, TRIM46, TRIM49, TRIM55, TRIM59, TRIM65, TRIM69, TRIM74, TRIM8, TRIP6, TRPC1, TRRAP, TSSK1B,
TTC33, TTC5, TTK, TWIST1, TWIST2, TYK2, U2AF1L4, UBAC1, UBAP2L, UBASH3B, UBE2K, UBE4A, UBE4B, UBQLN2, UBTF, UBXN1, UBXN7, UHMK1, UHRF1, UHRF2, USF1, USF2, USP20, USP28, USP3,
USP33, USP39, VAV1, VAV2, VAV3, VHL, VRK1, VRK2, WDFY1, WNK1, WRN, WTIP, XIAP, XRCC1, YBX1, YBX3, YES1, YOD1, ZCRB1, ZDHHC17, ZEB2, ZFHX3, ZFYVE9, ZHX1, ZMIZ1,
ZMYND11, ZNF521, ZNF638, ZNRF2, ZYX
